Organism: Mus musculus
Source: Gene Ontology annotations
Aspect: molecular function
Evidence codes: IBA biological aspect of ancestor; IDA direct assay; IEA electronic annotation; ISO sequence orthology; ISS sequence or structural similarity

Genes annotated directly (9):
- Cbr1 (carbonyl reductase 1): enables, IDA (has input corticosterone) PMID:28878267; IDA (has output 20beta-dihydrocortisol) PMID:28878267; IEA; ISO
- Cbr1b (carbonyl reductase 1B): enables, IEA; ISO
- Cbr4 (carbonyl reductase 4): enables, IBA; IEA
- Ctbp1 (C-terminal binding protein 1): enables, IEA; ISS; ISO
- Dhrs1 (dehydrogenase/reductase 1): enables, ISS; IEA; ISO
- Dhrs7 (dehydrogenase/reductase 7): enables, ISS; ISO
- Dhrs7c (dehydrogenase/reductase 7C): enables, IBA; IEA
- Hpgd (hydroxyprostaglandin dehydrogenase 15 (NAD)): enables, IDA PMID:32231583; IEA; ISO; ISO PMID:10837478
- Prxl2b (peroxiredoxin like 2B): enables, IDA PMID:18006499

Genes annotated directly: enables, ISO (14):
- Akr1b7 (aldo-keto reductase family 1, member B7)
- Akr1c20 (aldo-keto reductase family 1, member C20)
- Akr1c14 (aldo-keto reductase family 1, member C14)
- Akr1b10 (aldo-keto reductase family 1, member B10)
- Akr1c19 (aldo-keto reductase family 1, member C19)
- Akr1c18 (aldo-keto reductase family 1, member C18)
- Dhrs2 (dehydrogenase/reductase member 2)
- Akr1c13 (aldo-keto reductase family 1, member C13)
- Akr1b8 (aldo-keto reductase family 1, member B8)
- Akr1cl (aldo-keto reductase family 1, member C-like)
- Akr1c12 (aldo-keto reductase family 1, member C12)
- Akr1c6 (aldo-keto reductase family 1, member C6)
- Dhrs7l (dehydrogenase/reductase 7 like 1)
- Akr1c21 (aldo-keto reductase family 1, member C21)

Genes annotated directly: enables, IEA; IBA (11):
Hsd3b5, Hsd3b1, Nsdhl, Hsd3b4, Sdr42e2, Sdr42e1, Hsd3b3, Hsd3b9, Hsd3b7, Hsd3b6, Hsd3b2

Genes annotated directly: enables, IEA (36):
4933405O20Rik, Adh4, Adh5, Cbr2, Cbr3, Cryl1, Ctbp2, Dhrs11, Dhrs7b, Ehhadh, Gpd1, Gpd1l, Grhpr, Hadh, Hadha, Hmgcr, Hsd17b4, Idh1, Idh2, Idh3a, Idh3b, Idh3g, Ldha, Ldhal6b, Ldhb,
Ldhc, Mdh1, Mdh1b, Mdh2, Me1, Me2, Me3, Phgdh, Sord, Uevld, Ugdh

Genes annotated directly: enables, IBA (4):
- Hsd17b11 (hydroxysteroid (17-beta) dehydrogenase 11)
- Hsd17b13 (hydroxysteroid (17-beta) dehydrogenase 13)
- Rdh10 (retinol dehydrogenase 10 (all-trans))
- Sdr16c6 (short chain dehydrogenase/reductase family 16C, member 6)

Further genes annotated to more specific terms (71):
- Adh1 (alcohol dehydrogenase 1 (class I))
- Adh6a (alcohol dehydrogenase 6A (class V))
- Adh6b (alcohol dehydrogenase 6B (class V))
- Adh7 (alcohol dehydrogenase 7 (class IV), mu or sigma polypeptide)
- Adhfe1 (alcohol dehydrogenase, iron containing, 1)
- Akr1a1 (aldo-keto reductase family 1, member A1)
- Akr1b1 (aldo-keto reductase family 1 member B)
- Akr1d1 (aldo-keto reductase family 1, member D1)
- Akr1e1 (aldo-keto reductase family 1, member E1)
- Akr7a5 (aldo-keto reductase family 7, member A5)
- Aldh3a1 (aldehyde dehydrogenase family 3, subfamily A1)
- Bdh1 (3-hydroxybutyrate dehydrogenase, type 1)
- Bdh2 (3-hydroxybutyrate dehydrogenase, type 2)
- Cyp4a10 (cytochrome P450, family 4, subfamily a, polypeptide 10)
- Cyp4a12a (cytochrome P450, family 4, subfamily a, polypeptide 12a)
- Cyp4a12b (cytochrome P450, family 4, subfamily a, polypeptide 12B)
- Cyp4a14 (cytochrome P450, family 4, subfamily a, polypeptide 14)
- Cyp4a29 (cytochrome P450, family 4, subfamily a, polypeptide 29)
- Cyp4a30b (cytochrome P450, family 4, subfamily a, polypeptide 30b)
- Cyp4a31 (cytochrome P450, family 4, subfamily a, polypeptide 31)
- Cyp4a32 (cytochrome P450, family 4, subfamily a, polypeptide 32)
- Dcxr (dicarbonyl L-xylulose reductase)
- Dhdh (dihydrodiol dehydrogenase)
- Dhrs3 (dehydrogenase/reductase 3)
- Dhrs4 (dehydrogenase/reductase 4)
- Dhrs9 (dehydrogenase/reductase 9)
- Dhrsx (dehydrogenase/reductase X linked)
- Fasn (fatty acid synthase)
- G6pd2 (glucose-6-phosphate dehydrogenase 2)
- G6pdx (glucose-6-phosphate dehydrogenase X-linked)
- Gfus (GDP-L-fucose synthase)
- H6pd (hexose-6-phosphate dehydrogenase (glucose 1-dehydrogenase))
- Hibadh (3-hydroxyisobutyrate dehydrogenase)
- Hsd11b1 (hydroxysteroid 11-beta dehydrogenase 1)
- Hsd11b2 (hydroxysteroid 11-beta dehydrogenase 2)
- Hsd17b1 (hydroxysteroid (17-beta) dehydrogenase 1)
- Hsd17b10 (hydroxysteroid (17-beta) dehydrogenase 10)
- Hsd17b12 (hydroxysteroid (17-beta) dehydrogenase 12)
- Hsd17b14 (hydroxysteroid (17-beta) dehydrogenase 14)
- Hsd17b2 (hydroxysteroid (17-beta) dehydrogenase 2)
- Hsd17b3 (hydroxysteroid (17-beta) dehydrogenase 3)
- Hsd17b6 (hydroxysteroid (17-beta) dehydrogenase 6)
- Hsd17b7 (hydroxysteroid (17-beta) dehydrogenase 7)
- Hsd17b8 (hydroxysteroid 17-beta dehydrogenase 8)
- Impdh1 (inosine monophosphate dehydrogenase 1)
- Impdh2 (inosine monophosphate dehydrogenase 2)
- Kcnab1 (potassium voltage-gated channel, shaker-related subfamily, beta member 1)
- Kcnab2 (potassium voltage-gated channel, shaker-related subfamily, beta member 2)
- Kcnab3 (potassium voltage-gated channel, shaker-related subfamily, beta member 3)
- Kdsr (3-ketodihydrosphingosine reductase)
- Ldhd (lactate dehydrogenase D)
- Miox (myo-inositol oxygenase)
- Pgd (phosphogluconate dehydrogenase)
- Ptgr1 (prostaglandin reductase 1)
- Rdh1 (retinol dehydrogenase 1 (all trans))
- Rdh11 (retinol dehydrogenase 11)
- Rdh12 (retinol dehydrogenase 12)
- Rdh13 (retinol dehydrogenase 13 (all-trans and 9-cis))
- Rdh14 (retinol dehydrogenase 14 (all-trans and 9-cis))
- Rdh16 (retinol dehydrogenase 16)
- Rdh16f2 (RDH16 family member 2)
- Rdh19 (retinol dehydrogenase 19)
- Rdh5 (retinol dehydrogenase 5)
- Rdh7 (retinol dehydrogenase 7)
- Rdh8 (retinol dehydrogenase 8)
- Rdh9 (retinol dehydrogenase 9)
- Sdr16c5 (short chain dehydrogenase/reductase family 16C, member 5)
- Sdr9c7 (4short chain dehydrogenase/reductase family 9C, member 7)
- Spr (sepiapterin reductase)
- Srd5a2 (steroid 5 alpha-reductase 2)
- Tdh (L-threonine dehydrogenase)

GO term: oxidoreductase activity, acting on the CH-OH group of donors, NAD or NADP as acceptor
Catalysis of an oxidation-reduction (redox) reaction in which a CH-OH group acts as a hydrogen or electron donor and reduces NAD+ or NADP.
Identifier: GO:0016616
Parent terms: is a oxidoreductase activity, acting on CH-OH group of donors
Child terms with annotated genes: acylglycerone-phosphate reductase (NADP+) activity (1); (R,R)-butanediol dehydrogenase activity (1); (3S)-3-hydroxyacyl-CoA dehydrogenase (NAD+) activity (5); 3-hydroxybutyrate dehydrogenase activity (2); IMP dehydrogenase activity (2); UDP-glucose 6-dehydrogenase activity (1); 3-oxoacyl-[acyl-carrier-protein] reductase (NADPH) activity (2); glucose-6-phosphate dehydrogenase activity (3); hydroxymethylglutaryl-CoA reductase (NADPH) activity (1); isocitrate dehydrogenase [NAD(P)+] activity (4); malate dehydrogenase (decarboxylating) (NAD+) activity (1); malate dehydrogenase (decarboxylating) (NADP+) activity (3); phosphogluconate dehydrogenase (decarboxylating) activity (1); phosphoglycerate dehydrogenase activity (1); sepiapterin reductase (NADP+) activity (1); 3-hydroxyisobutyrate dehydrogenase activity (1); L-threonine 3-dehydrogenase activity (1); 15-hydroxyprostaglandin dehydrogenase (NAD+) activity (1); 4-oxoproline reductase activity (1); hydroxypyruvate reductase [NAD(P)H] activity (1); acetoacetyl-CoA reductase activity (2); alcohol dehydrogenase [NAD(P)+] activity (66); L-malate dehydrogenase (NAD+) activity (3); steroid dehydrogenase activity, acting on the CH-OH group of donors, NAD or NADP as acceptor (51); prostaglandin H2 endoperoxidase reductase activity (12); prostaglandin D2 11-ketoreductase activity (9); 13-lipoxin reductase activity (1); D-xylulose reductase activity (1); L-malate dehydrogenase (NADP+) activity (1); 3-hydroxy-2-methylbutyryl-CoA dehydrogenase activity (1); cholest-5-ene-3-beta,7-alpha-diol 3-beta-dehydrogenase activity (1); prostaglandin F synthase activity (10); 15-hydroxyprostaglandin-D dehydrogenase (NADP+) activity (10); 15-hydroxyprostaglandin dehydrogenase (NADP+) activity (2); 15-hydroxyicosatetraenoate dehydrogenase activity (1); 3-dehydrosphinganine reductase activity (1); aldose 1-dehydrogenase activity (1); allyl-alcohol dehydrogenase activity (5); aryl-alcohol dehydrogenase (NADP+) activity (1); indanol dehydrogenase activity (3); chlordecone reductase activity (9); D-threo-aldose 1-dehydrogenase activity (1); D-xylose 1-dehydrogenase (NADP+) activity (1); farnesol dehydrogenase activity (3); galactose 1-dehydrogenase (NADP+) activity (1); glucose 1-dehydrogenase [NAD(P)+] activity (2); L-glucuronate reductase activity (2); glucuronolactone reductase activity (1); glycerol-3-phosphate dehydrogenase [NAD(P)+] activity (2); glycerol dehydrogenase (NADP+) activity (2); L-xylulose reductase (NADPH) activity (2); L-gulonate 3-dehydrogenase activity (1); omega-hydroxydecanoate dehydrogenase activity (1); prostaglandin E2 9-reductase activity (2); ribitol 2-dehydrogenase (NAD+) activity (1); ribose 1-dehydrogenase (NADP+) activity (1); 1,5-anhydro-D-fructose reductase activity (1); GDP-L-fucose synthase activity (1); S-(hydroxymethyl)glutathione dehydrogenase [NAD(P)+] activity (2); S-nitrosoglutathione reductase (NADH) activity (2)
